Organism: Homo sapiens
Source: Harmonizome dataset CCLE Cell Line Gene CNV Profiles
Set type: cell line
Association: gene-cell line associations by copy number variation of gene across cell lines
Measurement: copy number variation by microarray

High copy number (151):
MIR4741, RBBP8, CABLES1, RIOK3, RMC1, NPC1, ANKRD29, SLC35D4, TTC39C, LAMA3, MIR320C2, HRH4, SVEP1, CABYR, STK31, IMPACT, MIR1-2, MIR133A1, MIB1, NRIP1, OSBPL1A, CTAGE1, GATA6, DNAJB3P, UGT1A3,
UGT1A4, UGT1A10, UGT1A7, UGT1A6, UGT1A9, UGT1A5, UGT1A8, IFNL3, ACP7, SYCN, NCCRP1, IFNL2, FBXO27, PAK4, MRPS12, SARS2, FBXO17, IFNL1, LRFN1, GMFG, SAMD4B, ZFP36, MED29, MIR4530, PAF1,
ANKRD20A11P, CLEC18C, FAR2P1, LIPI, HSPA13, ABCC13, SAMSN1, SAMSN1-AS1, LOC388813, DOCK1, RBM11, DUX4L4, SP140L, GALNT15, ATP9A, SALL4, ZNF829, NFATC2, MIR3194, ACOT1, ZNF345, LOC100272216, ZFP64, GTF2H2C, GTF2H2C_2,
ZNF568, ZNF790-AS1, ZNF790, LOC728752, ZNF567, ZNF260, ZNF420, ZNF573, ZNF850, ZNF566, TSLIG3C, RASGRP4, LOC644554, ZFP30, WDR87, ZNF571, LOC100631378, ZNF382, LGALS4, ZNF461, EIF3K, MAP4K1, ZNF781, ZNF607, LOC644189,
ZFP82, SPRED3, GGN, PSMD8, RINL, HNRNPL, CCER2, NFKBIB, SIRT2, ZNF585A, ZNF529, ZNF585B, ZNF383, LOC284412, ZNF570, ZNF540, ZNF571-AS1, ZNF793, CAPN12, ECH1, LGALS7B, LGALS7, NEFH, RYR1, CATSPERG,
C19orf33, KCNK6, YIF1B, PPP1R14A, DPF1, SPINT2, ZNF875, ACTN4, THSD7B, OCLN, SIPA1L3, ZNF569, ZNF527, MIR4756, ZNF217, SUMO1P1, DOK5, PFDN4, CYP24A1, HEATR4, GTF2H2B, SMA4, SMN1, SMN2, SERF1B,
SERF1A

Low copy number (631):
ALDH3A2 AKAP10 FBN3 HUNK KCNJ18 KCNJ12 TMEM11 NATD1 DHRS7B ULK2 SLC47A2 NRDC EXOC7 SLC35E2A CDK11B CDK11A LINC02693 DEFA1 DEFA1B DEFT1P2 DEFT1P CCDC144NL SMC5-DT MAMDC2-AS1 CFAP95-DT
PTAR1 BANCR ENTREP1 SMC5 RRAGA SCARNA8 CDRT7 SNAPC3 RPS6 PLIN2 SGPP2 KLF9 LINC00670 MAP2K3 MYOCD C6orf163 DENND4C HAUS6 USP22 ADAM28 CER1 PLPP6 MIR744 ZNF18 TJP2
CDC37L1 KRT16P3 EVC2 AKAP7 RCL1 FAM66A DEFB109A INSL4 RLN2 SHISA6 C1orf185 MIR3152 ACER2 SLC47A1 CDRT15L2 CCDC144CP ALDH3A1 DNAH9 TRPM3 CFAP95 FOXO3B ZNF286B SACK1G FBXW10 TVP23B
EPB41L2 TOB1 TOB1-AS1 WFIKKN2 LINC01235 RFX3 ZDHHC21 PSIP1 MEIS3P1 ZSWIM7 ADORA2B ADAMTS6 NCOR1 CDRT4 B9D1 RNF112 MIR1180 MAPK7 MFAP4 EPN2-IT1 TBC1D26 CDRT15P2 HOXB8 GLIS3-AS1 TRIM16L
UHRF2 IL33 MIR4665 RANBP6 TPD52L3 ERMP1 MLANA INSL6 SLC5A10 MIR101-2 TTC19 LGALS9B TVP23C EPN2-AS1 CWC27 SPATA6L PRAC1 PRAC2 MIR3185 HOXB13 TTC39B HOXB9 MIR196A1 NXPH3 PHB1
FRAS1 PRPSAP2 BRD10 CD274 PDCD1LG2 RIC1 LINC00305 ERCC6L2-AS1 LINC00583 UTP18 TMC1 DOK6 LOC389705 GSTT4 DMAC1 CCDC171 SNORA50C SNORD104 MAP2K4 CALCOCO2 GIP ATP5MC1 UBE2Z SNF8 PHOSPHO1
FLJ40194 NGFR APOH CACNG5 MICU3 NME2 NME1 NME1-NME2 SPAG9 CACNG1 FXN KCNH6 ACE PRR29 ICAM2 PSMC5 TCAM1P FTSJ3 GH1 SMARCD2 EPN2 MILR1 POLG2 DDX5 MIR5047
MIR3064 PLEKHM1P1 ARHGAP27P1 DCAF7 TACO1 STRADA MAP3K3 LIMD2 LOC729683 TTLL6 IGF2BP1 AMZ2P1 GNA13 PECAM1 GNGT2 ABI3 LRRC37A3 MIR634 ARHGAP44 SPECC1 PSMD12 MBTD1 RLN1 NOL11 SNORA38B
C17orf58 CACNG4 KPNA2 VLDLR PUM3 KCNV2 VLDLR-AS1 CYB561 CSHL1 SCN4A CD79B RGS9 OR11H12 FBXW10B CEP95 CCDC47 SLC25A19 MRPS7 MIF4GD LOC100287042 GGA3 MRC2 B4GALNT2 MARCHF10 SYN3
SLC1A1 ME2 HELZ MIR3186 BPTF PRKAR1A TBX2 LINC02875 MIR4740 NACA2 TBX4 AXIN2 LOC642426 CHCT1 ERN1 APPBP2 PLXNC1 WIPI1 MIR635 TSEN54 CASKIN2 TMEM94 MIR3678 NUP85 TBC1D3B
SUMO2 LLGL2 ARMC7 NT5C LOC440461 DHX40 DSCAM ATXN2 METTL2A TLK2 AMZ2 FAAP100 TMEM105 LINC00482 TBC1D3P2 EFCAB3 MIR4524A MIR4524B ABCA9 ABCA10 ABCA8 METTL23 SRSF2 MIR636 JMJD6
ST6GALNAC1 ST6GALNAC2 DDX42 FDXR CDR2L HID1 GRIN2C OTOP2 USH1G CD300LF NAT9 NHERF1 MIR3615 MIR4737 SMURF2 HEATR6 BAHCC1 KCTD2 TANC2 SCARNA20 TVP23C-CDRT4 APBA1 PSD3 FBF1 JPT1
SLC16A5 ELAC1 CHMP6 EIF4A3 CBX4 CCDC40 FSCN2 ACTG1 ABCA5 ABCA6 PRPSAP1 RHBDF2 UBALD2 AANAT SPHK1 SNORD1B SNORD1A SNORD1C SNHG16 ATP5PD MRPL58 OTOP3 FADS6 SLC38A12 USP32
RNFT1 CA4 RAB37 WFDC21P RPS6KB1 LOC653653 CNTLN PPM1D BAIAP2-DT ADAMTSL1 MIR4739 ENPP7 GRB2 SMIM5 RECQL5 TRIM47 ZNF652 MRPL38 TRIM65 ZACN CDK3 EVPL GALR2 ERLN MIR4729
GDPD1 LINC00674 SGSH GAA CARD14 CBX8 SLC16A6 LOC649352 MED13 INTS2 TUBD1 MAP2K6 FOXJ1 MXRA7 PRCD CYGB UBE2O NDUFAF8 TEPSIN TMEM100 PCTP HLF MMD TBC1D3P1-DHX40P1 SLC24A2
MYL4 SMG8 CCDC137 OXLD1 TSPAN10 PDE6G AK3 NPLOC4 LOC100294145 MIR1250 MIR338 MIR3065 MIR657 H3-3B UNC13D TEN1 ACOX1 TEN1-CDK3 SAP30BP SYNGR2 TK1 AFMID IL40 SOCS3 BIRC5
TMEM235 CD300A GPRC5C MIR4730 ENDOV SLC26A11 WNT9B CBX2 ENGASE KCNJ2-AS1 RNF157-AS1 RNF157 HYDIN CEP131 SNHG20 SCARNA16 CD300LB PRR11 MIR301A GPR142 BTBD17 MIR5089 RPRML GOSR2 ARL16
FLJ45079 MIR4738 UNK RUMY2 WBP2 SRP68 MTVR2 MIR3614 PVALEF ZNF286A TMC6 TMC8 TNRC6C SOX9 CSH2 COIL YPEL2 NPTX1 SCPEP1 KIF2B DNAI2 LINC02089 LOC100294362 MIR454 SKA2
ARSG SAXO1 KCNJ2 KCNJ16 QRICH2 NFIB BRIP1 MFSD11 CDC27 KIF19 DOCK8-AS1 CD300LD CD300LD-AS1 GALK1 MYO15B FCGR1BP H2BP1 DGKE TRIM25 NOG P4HB MCRIP1 PPP1R27 GCGR SLC25A10
MRPL12 HGS RNF126P1 AKAP1 GH2 SSTR2 CANT1 LGALS3BP C1QTNF1 C1QTNF1-AS1 COG1 VCF1 MGC16275 RPL38 MTMR4 SEPTIN4 PPM1E LOC284294 TIMP2 CEP295NL C17orf67 SLC38A10 STXBP4 TEX2 ITGB4
LOC100507351 ALYREF ARHGDIA ANAPC11 DMRT2 MTNAP1 CPSF4L FCGR1CP MPDZ RAD51C USP36 PGS1 CUEDC1 LINC00511 CEP112 FREM1 MAFG-AS1 SIRT7 MAFG PYCR1 NPB PCYT2 MYADML2 DMRT3 LOC645166
LINC02210 GLDC LOC644172 ARF2P TTYH2 LOC642846 MSX2P1 OR4D1 MIR4736 MIR142 ARHGAP27 SPATA32 MAP3K14-AS1 VWC2 ANKFN1 DYNLL2 VEZF1 SRSF1 CD300E CSH1 NOTUM DMRT1 CDC42EP4 RNF213 MIR21
TEX14 SUPT4H1 TSPOAP1-AS1 MAP3K14 TRIM37 FMNL1 OR4D2 MRPS23 FAM20A HS1BP3 TYRP1 LOC400620 MIR4316 BNC2 ASPSCR1 STRA13 HSF5 LPO EPX MKS1 MBNL1 HEXIM1 HEXIM2 RAC3 GPS1
DCXR DUS1L LRRC45 ARSB FASN RNF43 C1QL1 MPO TSPOAP1 PLEKHM1 TEX19 CD7 UTS2R SEC14L1 ACBD4 GRAP HIGD1B RFNG SLC16A3 SLIT3 CYTH1 SECTM1 CSNK1D LURAP1L DNAAF19
GFAP BAIAP2 GJC1 EFTUD2 KIF18B NMT1 DCAKD PITPNC1 ADAM11 PPIH RIMKLA OGFOD3 RPTOR ZMYND12 PPCS INTS13 FGFR1OP2 CD300LG GRID2 SOST DUSP3 CFAP97D1 CLTC PTRH2 LINC00469
CYBC1 HEXD PPY TRIP13 FAM215A MPP2

Gene set: PATU8988S
